# V3L.pppp

Organism: Caenorhabditis elegans
Source: WormBase anatomy annotations

post-embryonic cell of pedigree V3L.pppp

Genes expressed here (1):
- lin-42 (PAS domain-containing protein;Period protein homolog lin-42): WBPaper00003729

Identifier: WBbt:0007424
Parent terms: is a post-embryonic cell
